Relations of Homo sapiens TMEM185A in curated interaction databases, through Pathway Commons

TMEM185A interacts with AGT (IntAct) [PMID 32814053]; AIDA (IntAct/BioGRID) [PMID 26186194, 28514442, 33961781]; ARL6IP5 (BioGRID) [PMID 26186194]; ATP11C (IntAct/BioGRID) [PMID 26186194, 28514442, 33961781]; ATP6AP1 (BioGRID) [PMID 33961781]; ATP6AP2 (BioGRID) [PMID 33961781]; ATP6V0A1 (IntAct/BioGRID) [PMID 26186194, 28514442, 33961781]; ATP6V0A2 (IntAct/BioGRID) [PMID 26186194, 28514442, 33961781]; ATP6V0C (BioGRID) [PMID 33961781]; ATP6V0D1 (BioGRID) [PMID 33961781]; ATP6V0D2 (BioGRID) [PMID 26186194, 33961781]; ATP6V1F (BioGRID) [PMID 33961781]; BRI3BP (BioGRID) [PMID 33961781]; C1orf21 (IntAct/BioGRID) [PMID 26186194, 28514442, 33961781]; CACNA2D1 (IntAct/BioGRID) [PMID 26186194, 28514442]; CCNY (IntAct/BioGRID) [PMID 26186194, 28514442, 33961781]; CCNYL1 (IntAct/BioGRID) [PMID 26186194, 28514442, 33961781]; CD109 (BioGRID) [PMID 26186194]; CD47 (BioGRID) [PMID 33961781]; CDCA3 (BioGRID) [PMID 33961781]; CPNE2 (IntAct/BioGRID) [PMID 26186194, 28514442, 33961781]; CPNE8 (IntAct/BioGRID) [PMID 26186194, 28514442, 33961781]; CSNK1G1 (IntAct/BioGRID) [PMID 26186194, 28514442, 33961781]; CSNK1G2 (BioGRID) [PMID 26186194]; CXADR (IntAct/BioGRID) [PMID 26186194, 28514442].
TMEM185A interacts with DAAM1 (BioGRID) [PMID 26186194]; DDX39A (BioGRID) [PMID 32393512]; EEPD1 (IntAct/BioGRID) [PMID 26186194, 28514442, 33961781]; EFR3A (IntAct/BioGRID) [PMID 26186194, 28514442]; EFR3B (IntAct/BioGRID) [PMID 26186194, 28514442, 33961781]; EPHA2 (IntAct/BioGRID) [PMID 26186194, 28514442]; ERICH5 (IntAct/BioGRID) [PMID 26186194, 28514442]; FLOT2 (BioGRID) [PMID 26186194, 33961781]; FOS (IntAct) [PMID 32814053]; FYN (IntAct/BioGRID) [PMID 26186194, 28514442, 33961781]; GAP43 (IntAct/BioGRID) [PMID 26186194, 28514442, 33961781]; GATM (IntAct) [PMID 32814053]; GNA11 (BioGRID) [PMID 26186194]; GNA13 (IntAct/BioGRID) [PMID 26186194, 28514442]; GNAQ (IntAct/BioGRID) [PMID 26186194, 28514442]; GNAZ (IntAct/BioGRID) [PMID 26186194, 28514442, 33961781]; GNB4 (BioGRID) [PMID 26186194]; GPRIN1 (IntAct/BioGRID) [PMID 26186194, 28514442, 33961781]; GRB2 (IntAct) [PMID 32814053]; HPCAL1 (IntAct/BioGRID) [PMID 26186194, 28514442, 33961781]; HRAS (IntAct/BioGRID) [PMID 26186194, 28514442, 33961781]; HSF1 (IntAct) [PMID 32814053]; KIAA2013 (BioGRID) [PMID 33961781]; KLKB1 (IntAct) [PMID 32814053]; LAMTOR2 (BioGRID) [PMID 33961781].
TMEM185A interacts with LPL (IntAct) [PMID 32814053]; LYN (BioGRID) [PMID 26186194]; MEAK7 (BioGRID) [PMID 26186194]; MYADM (BioGRID) [PMID 33961781]; MYO18A (BioGRID) [PMID 33961781]; NAPA (BioGRID) [PMID 33961781]; NCAM1 (IntAct/BioGRID) [PMID 26186194, 28514442]; NCS1 (IntAct/BioGRID) [PMID 26186194, 28514442, 33961781]; NDUFB10 (IntAct) [PMID 32814053]; NDUFB11 (BioGRID) [PMID 33961781]; NDUFB5 (BioGRID) [PMID 33961781]; NDUFC2 (BioGRID) [PMID 33961781]; NRAS (IntAct/BioGRID) [PMID 26186194, 28514442]; OSTF1 (IntAct/BioGRID) [PMID 26186194, 28514442, 33961781]; PAG1 (IntAct/BioGRID) [PMID 26186194, 28514442]; PALM (IntAct/BioGRID) [PMID 26186194, 28514442]; PRKCA (BioGRID) [PMID 26186194]; PROCR (BioGRID) [PMID 26186194]; PTPRG (IntAct/BioGRID) [PMID 26186194, 28514442, 33961781]; PYGB (BioGRID) [PMID 26186194]; RAB2A (BioGRID) [PMID 26186194]; RAP2A (IntAct/BioGRID) [PMID 26186194, 28514442]; REEP5 (BioGRID) [PMID 33961781]; REEP6 (IntAct/BioGRID) [PMID 26186194, 28514442]; RER1 (BioGRID) [PMID 33961781].
TMEM185A interacts with RRAS (IntAct/BioGRID) [PMID 26186194, 28514442]; SMPDL3B (BioGRID) [PMID 26186194]; SRC (IntAct/BioGRID) [PMID 26186194, 28514442, 33961781]; STOM (BioGRID) [PMID 33961781]; STUB1 (BioGRID) [PMID 33961781]; STX3 (IntAct/BioGRID) [PMID 26186194, 28514442]; SVIP (IntAct/BioGRID) [PMID 26186194, 28514442]; TBC1D24 (IntAct/BioGRID) [PMID 26186194, 28514442, 33961781]; TMEM185B (IntAct/BioGRID) [PMID 26186194, 28514442, 33961781]; TMEM199 (BioGRID) [PMID 33961781]; TMEM63B (BioGRID) [PMID 33961781]; TSPAN6 (IntAct/BioGRID) [PMID 26186194, 28514442, 33961781]; UBTD2 (IntAct/BioGRID) [PMID 28514442]; UQCC2 (IntAct/BioGRID) [PMID 28514442]; VAMP2 (BioGRID) [PMID 33961781]; VHL (IntAct) [PMID 32814053]; VMA21 (BioGRID) [PMID 33961781]; YES1 (IntAct/BioGRID) [PMID 26186194, 28514442, 33961781].